HLA-DOB (Homo sapiens): relations recorded in curated interaction databases

HLA-DOB interacts with CD63 (BioGRID) [PMID 9759843]; CD82 (BioGRID) [PMID 9759843]; CDKN2A (IntAct/BioGRID) [PMID 27229929]; HLA-DMA (IntAct) [PMID 23222639]; HLA-DMB (IntAct/DIP/HPRD) [PMID 9311912, 23222639]; HLA-DOA (IntAct/DIP) [PMID 23222639].